Organism: Drosophila melanogaster
Source: FlyBase phenotype annotations (phenotypic class, or the anatomical structure affected)

Genes whose perturbation gives this phenotype (197):
- Nrx-1 (Neurexin 1): Nrx-1<273> (larval stage) PMID:39025931; Nrx-1<Δ83> (late third instar larval stage) PMID:19379781; Nrx-1<ΔPDZ-AT> (larval stage) PMID:39025931; 1 more
- Gp93: Gp93<EY06213> (third instar larval stage) PMID:28196412
- Octbeta1R: Octβ1R<1> (third instar larval stage) PMID:22553037
- 14-3-3zeta: 14-3-3ζ<2.3> PMID:31412248
- Rim: Rim<V5-Znf> (larval stage) PMID:37696575
- trio: trio<S137203> (third instar larval stage) PMID:20510858
- Kdm5: Kdm5<140> (third instar larval stage) PMID:33596422
- Sol1: Sol1<bk2> (third instar larval stage) PMID:32973097; Sol1<bk1> (third instar larval stage) PMID:32973097
- Abi: Abi<G4355> (third instar larval stage) PMID:30737382; Abi<G6718> (third instar larval stage) PMID:30737382
- dbo: dbo<henji-1> (third instar larval stage) PMID:27736876; dbo<c04604> (third instar larval stage) PMID:27736876
- CG42795: blobby<null> (larval stage) PMID:39747038
- Mp: Mp<f07253> (larval stage) PMID:31810838
- S6KL (S6 Kinase Like): S6KL<140> PMID:25748449
- Fmr1: Fmr1<unspecified> PMID:25561520; Fmr1<Δ50M> PMID:20498842; Fmr1<Δ50M> PMID:20442204; 11 more
- Ada2b: Ada2b<1> (larval stage) PMID:31810838
- sff: sff<B22> PMID:21205799
- rg (rugose): rg<γ1> PMID:26100104; rg<γ7> PMID:26100104
- Phm: Phm<k07623> (third instar larval stage) PMID:26237434
- Rtnl1: Rtnl1<1.W> (third instar larval stage) PMID:26906425
- cac: cac<exon7Δ> (male, third instar larval stage) PMID:30397173
- GluRIIA (Glutamate receptor IIA): GluRIIA<SP16> PMID:19249276; GluRIIA<SP16> (third instar larval stage) PMID:30344041; GluRIIA<unspecified> (third instar larval stage) PMID:28485711; 10 more
- tok: tok<Δ2-41> PMID:17119021
- mnb: mnb<1> (larval stage) PMID:37436892
- cora: cora<14> (third instar larval stage) PMID:35394012
- Tm1: Tm1<gs1> (third instar larval stage) PMID:24951879
- Nrg: Nrg<l4> (embryonic stage) PMID:25135978; Nrg<l7> (embryonic stage) PMID:25135978; Nrg<l4> (somatic clone, third instar larval stage) PMID:23610557
- snRNA:U6atac: snRNA:U6atac<Δ> (larval stage) PMID:33154379
- mr (morula): mr<3> PMID:15550251
- FoxP: FoxP<del> (third instar larval stage) PMID:30753188
- lola: lola<F.stop> (embryonic stage) PMID:29212035; lola<F.znf> (embryonic stage) PMID:29212035
- CCKLR-17D1: CCKLR-17D1<88> (third instar larval stage) PMID:22331845; CCKLR-17D1<MB02688> (third instar larval stage) PMID:22331845
- Tbh: Tbh<nM18> (third instar larval stage) PMID:21186359; Tbh<nM18> (third instar larval stage) PMID:26237434
- shi: shi<1> PMID:21106824; shi<1> (heat sensitive) PMID:20111007; shi<1> (heat sensitive) PMID:21106824
- sgg: sgg<10> PMID:15269269; sgg<J11> (somatic clone) PMID:26234214
- Ank2: Ank2<XLΔ> (larval stage) PMID:29487108; Ank2<XLΔ> (larval stage) PMID:25800091; Ank2<f00518> (larval stage) PMID:25800091; 4 more
- aft: aft<M32> (third instar larval stage) PMID:35260552
- Sin1: Sin1<e03756> PMID:22319582
- cdm: cdm<177> PMID:19403829; cdm<164> PMID:19403829
- Smn: Smn<X7> (larval stage) PMID:23063131; Smn<73Ao> (larval stage) PMID:23063131; Smn<Δ> (larval stage) PMID:33154379; 1 more
- dpr11: dpr11<MI02231> (third instar larval stage) PMID:26687361
- stau: stau<1> (third instar larval stage) PMID:35394012
- park: park<25> (third instar larval stage) PMID:22215442
- Sec8: Sec8<KG02723> PMID:16351720
- rl: rl<1> (third instar larval stage) PMID:28196412; rl<Sem> PMID:26398944
- pros: pros<V27> PMID:12605454; pros<V1> PMID:12605454
- Patr-1 (Protein associated with topo II related - 1): Patr-1<d3> (third instar larval stage) PMID:23097047; Patr-1<EY10289> (third instar larval stage) PMID:23097047
- dnc: Pde4<ML> (third instar larval stage) PMID:21186359; Pde4<dnc-M14> (third instar larval stage) PMID:21186359
- scat: scat<1> (larval stage) PMID:32747448
- Cyfip: Cyfip<85.1> PMID:17894861
- Lectin-galC1: Lectin-galC1<fs> (wandering third instar larval stage) PMID:33973638
- rictor: rictor<Δ42> (third instar larval stage) PMID:31666534; rictor<Δ42> (third instar larval stage) PMID:23393158
- Rbp: Rbp<MB02027> (larval stage) PMID:22174254; Rbp<STOP2> (larval stage) PMID:22174254; Rbp<STOP1> (larval stage) PMID:22174254; 1 more
- tsr (twinstar): tsr<N96A> (larval stage) PMID:37853189
- foxo (forkhead box, sub-group O): foxo<Δ94> PMID:22312004; foxo<21> PMID:22312004
- Syx4: Syx4<73> (third instar larval stage) PMID:27223326
- Pmm2 (Phosphomannomutase type 2): Pmm2<FS2> (first instar larval stage) PMID:26940433
- Pi3K68D: Pi3K68D<GS21729> (larval stage) PMID:29303480; Pi3K68D<AH1> (larval stage) PMID:29303480
- TBPH: TBPH<Δ23> PMID:19379745; TBPH<Δ142> PMID:19379745; TBPH<Δ23> (second instar larval stage) PMID:21412434; 5 more
- imd: imd<NP1182> (third instar larval stage) PMID:30344041
- Cln7: Cln7<84D> (third instar larval stage) PMID:31666534
- stnB: stnB<15> (third instar larval stage) PMID:18436388
- stmA: stmA<1> PMID:16510714; stmA<rev499> PMID:16510714
- mir-124: mir-124<KO> (third instar larval stage) PMID:25169673
- Frq2: Frq2<V7> PMID:17970740
- Galt: Galt<Δ1AP2> (third instar larval stage) PMID:25326312; Galt<Δ1AP2> (larval stage) PMID:27466186
- Top3beta: Top3β<26> (third instar larval stage) PMID:23912945
- AdoR: AdoR<1> PMID:20371825
- Cdc42 (Cell division cycle 42): Cdc42<2> (third instar larval stage) PMID:18701694
- IKKbeta: IKKβ<CR> (third instar larval stage) PMID:30344041
- Rbp9: Rbp9<P2690> PMID:26124284
- brn: brn<fs.107> PMID:30355446
- nemy: nemy<26.2> (third instar larval stage) PMID:26237434; nemy<45> (third instar larval stage) PMID:26237434
- hiw (highwire): hiw<ΔN> (larval stage) PMID:24948796; hiw<ND51> (larval stage) PMID:24948796; hiw<ΔN> (third instar larval stage) PMID:31484070; 8 more
- Mob2: Mob2<H4-5> (third instar larval stage) PMID:23979583; Mob2<Δ18> (third instar larval stage) PMID:23979583; Mob2<DG30103> (third instar larval stage) PMID:23979583
- Atpalpha: Atpα<mut> (larval stage) PMID:38767491; Atpα<A576T> (larval stage) PMID:38767491; Atpα<P579T> (larval stage) PMID:38767491; 3 more
- dsh: dsh<1> (larval stage, conditional) PMID:38633293
- lace: lace<k05305> (larval stage) PMID:29761896
- Fsn: Fsn<f06595> PMID:17697379
- l(3)neo38: l(3)neo38<CRISPR> (third instar larval stage) PMID:33171098
- Eps-15: Eps-15<EP2513> PMID:17620409
- iav: iav<hypoB-1> (third instar larval stage) PMID:25451193
- twy: twy<m2> (third instar larval stage) PMID:34357392
- Syt1: Syt1<AD4> PMID:11668675
- sei: sei<HP21840> PMID:31393878
- beta4GalNAcTA: β4GalNAcTA<4.1> PMID:17151241
- Vmat: Vmat<SH0459> PMID:19033154
- Idh3a: Idh3a<4> (third instar larval stage) PMID:29281828; Idh3a<2> (third instar larval stage) PMID:29281828; Idh3a<3> (third instar larval stage) PMID:29281828; 1 more
- Pink1: Pink1<B9> (third instar larval stage) PMID:20049710; Pink1<5> (third instar larval stage) PMID:29456190
- Dscam1: Dscam1<+t73.3> (larval stage) PMID:29196216
- Mad: Mad<k00237> (third instar larval stage) PMID:20510858
- Marf: Marf<B> (third instar larval stage) PMID:25313867
- S6kII: S6kII<D1> PMID:26398944; S6kII<ign-Δ58-1> PMID:26398944
- ari-1 (ariadne 1): ari-1<3747> (larval stage) PMID:33581113; ari-1<4822> (larval stage) PMID:33581113; ari-1<5777> (larval stage) PMID:33581113
- EndoB: EndoB<4> (larval stage, nutrition conditional) PMID:34933093
- cpx: cpx<SH1> (third instar larval stage) PMID:19914185; cpx<SH1> (third instar larval stage) PMID:20678575
- iPLA2-VIA: iPLA2-VIA<null> (third instar larval stage) PMID:31548400
- atl: atl<2> (third instar larval stage) PMID:26906425
- unc-104: unc-104<bris> (third instar larval stage) PMID:23770702
- unc-13: unc-13<B.CRISPR> (larval stage) PMID:33651992
- ewg: ewg<2> (somatic clone) PMID:18419806
- Trpml: Trpml<1> (third instar larval stage) PMID:26387958; Trpml<1> PMID:19041749; Trpml<2> (third instar larval stage) PMID:26387958
- DAAM: DAAM<Ex68> (larval stage) PMID:29487108
- fid: fid<KO> (larval stage) PMID:37642556
- Cmtr1: Cmtr1<13A> (third instar larval stage) PMID:35260552
- Dysb: Dysb<e01028> (larval stage) PMID:22049342
- NaPi-III: NaPi-III<15-1> (third instar larval stage) PMID:29259219; NaPi-III<21-4> (third instar larval stage) PMID:29259219
- Eaat1: Eaat1<hypo> (larval stage) PMID:31318331
- DCAF12: DCAF12<Δ51> (larval stage) PMID:30670470
- Rab2 (Rab2): Rab2<Δ1> (larval stage) PMID:33852866
- hts (hu li tai shao): hts<01103> (third instar larval stage) PMID:25066865
- Vav (Vav guanine nucleotide exchange factor): Vav<2> (larval stage) PMID:38748250
- Abp1: Abp1<KO> (third instar larval stage) PMID:24841972; Abp1<f05024> (third instar larval stage) PMID:24841972
- CASK: CASK<X-307> PMID:19379781
- mle (maleless): mle<nap-ts1> PMID:12500309
- Act57B: Act57B<E84K> (third instar larval stage) PMID:25066865
- Ube3a: Ube3a<15B> (third instar larval stage) PMID:25948754
- stj: stj<DD106> PMID:19820706
- ecd: ecd<1> (third instar larval stage) PMID:11152710
- Pdk1: Pdk1<33> (third instar larval stage) PMID:21930778
- Dg: Dg<e01554> PMID:18446215
- pAbp (poly(A) binding protein): pAbp<k10109> PMID:12878696; pAbp<k10109> PMID:12417665
- egh: egh<62d18> PMID:30355446
- Ndg: Ndg<Δ1.4> (third instar larval stage) PMID:30567930
- tnc: tnc<82> (larval stage) PMID:29901439; tnc<EY03355> (larval stage) PMID:29901439
- Nlg3: Nlg3<KO127> (third instar larval stage) PMID:29107812
- sxc: sxc<R313P> (larval stage) PMID:35500025; sxc<K872M> (larval stage) PMID:39535175; sxc<A348T> (larval stage) PMID:35500025; 5 more
- CG8176: Sgip1<KO-WS> (larval stage) PMID:39332416
- Rae1: Rae1<EX28> PMID:21874015
- brp: brp<69> PMID:16614170; brp<5.45> (third instar larval stage) PMID:19596851; brp<1.3> (third instar larval stage) PMID:19596851; 2 more
- Rab3: Rab3<rup> (larval stage) PMID:40166812
- Drp1 (Dynamin related protein 1): Drp1<2> PMID:16055061
- wg: wg<1> PMID:30355446
- mir-8: mir-8<Δ2> (third instar larval stage) PMID:19915559; mir-8<Δ> (third instar larval stage) PMID:24718988; mir-8<Δ> (embryonic stage) PMID:25135978; 1 more
- HSPC300 (Haematopoietic stem/progenitor cell protein 300): HSPC300<Δ54.3> PMID:17894861
- Ccn: Ccn<MI03160-TG4.un> PMID:36602539
- alphaTub84B: αTub84B<K394R> (larval stage) PMID:35081332
- GluRIIB: GluRIIB<SP5> (larval stage) PMID:37436892
- Ppt1: Ppt1<A179T> (third instar larval stage) PMID:24091420
- wls: wls<evi-2> PMID:30355446
- apt: apt<MY7919> PMID:11438940
- shop: shop<C15> (larval stage) PMID:38416643
- PGRP-LC: PGRP-LC<ΔE> (third instar larval stage) PMID:26687223; PGRP-LC<2> (third instar larval stage) PMID:26687223
- nwk: nwk<1> (third instar larval stage) PMID:20844206; nwk<1> (third instar larval stage) PMID:18701694; nwk<2> (third instar larval stage) PMID:18701694; 1 more
- nolo: nolo<ΔA23> (larval stage) PMID:37536338
- Mctp: Mctp<OG9> (third instar larval stage) PMID:28485711; Mctp<MI02901> (third instar larval stage) PMID:28485711; Mctp<e00415> (third instar larval stage) PMID:28485711
- eIF2α: eIF2α<G0272> (larval stage) PMID:22500638
- snRNA:U12: snRNA:U12<Δ> (larval stage) PMID:33154379
- Dsk: Dsk<EP3632> (third instar larval stage) PMID:22331845; Dsk<f02468b> (third instar larval stage) PMID:22331845
- Nlg2: Nlg2<KO70> (larval stage) PMID:37853189; Nlg2<CL2> (third instar larval stage) PMID:23136438; Nlg2<KO70> (third instar larval stage) PMID:23136438; 1 more
- Syt7: Syt7<M1> (larval stage) PMID:32343229
- SkpA: SkpA<GD65> (larval stage, maternal effect) PMID:24948796
- SERCA (Sarco/endoplasmic reticulum Ca(2+)-ATPase): SERCA<Kum170> (heat sensitive) PMID:15520268
- Cln3: Cln3<ΔMB1> (third instar larval stage) PMID:26387958
- KaiR1D: KaiR1D<MB01010> (third instar larval stage) PMID:32973097; KaiR1D<MB01010> (larval stage) PMID:28658618
- rut: Adcy1<rut-1> (larval stage) PMID:38748250; Adcy1<rut-1> (third instar larval stage) PMID:22331845; Adcy1<rut-2080> (third instar larval stage) PMID:22553037; 1 more
- Mitofilin: Mitofilin<LL02849> (third instar larval stage) PMID:29456190
- spict: spict<mut> PMID:17220882
- Rab3-GEF: Rab3-GEF<SC225> (third instar larval stage) PMID:27022630
- fend: fend<B23> (ectopic) PMID:11984842
- Ent2: Ent2<P124> PMID:20371825; Ent2<3> PMID:20371825
- porin: porin<Rev8> PMID:20110367
- RagC-D: RagC-D<EY11726> (third instar larval stage) PMID:26387958
- GluRIID: GluRIID<1> PMID:15788777; GluRIID<P5> PMID:15788777; GluRIID<2> PMID:15788777
- plum: plum<Δ1> (larval stage) PMID:23664613; plum<Δ1> (larval stage); plum<Δ2> (larval stage); 1 more
- mtgo: mtgo<e02963> (third instar larval stage) PMID:30539716; mtgo<MI11367> (third instar larval stage) PMID:30539716
- Octbeta2R: Octβ2R<f05679> (third instar larval stage) PMID:22553037; Octβ2R<f05679> (third instar larval stage) PMID:21186359
- Efhc1.1: Efhc1.1<KO> PMID:21835885
- Gale (UDP-galactose 4'-epimerase): Gale<h> (larval stage) PMID:27466186
- Tak1 (TGF-beta activated kinase 1): Tak1<2> (third instar larval stage) PMID:30344041; Tak1<179> (third instar larval stage) PMID:30344041
- fusl: fusl<1> PMID:18385325; fusl<2> PMID:18385325
- Vps29: Vps29<1> (larval stage) PMID:32286230
- mir-315: mir-315<KO> (larval stage) PMID:32107003
- Sgf11: Sgf11<e01308> (larval stage) PMID:31810838
- gb: gb<excision> PMID:17202478
- SiaT (Sialyltransferase): Siat<S23> PMID:20445073; Siat<L22> PMID:20445073
- Cdk2: Cdk2<3> (third instar larval stage) PMID:28196412
- Dad: Dad<j1E4> (third instar larval stage) PMID:31666534
- Rel: Rel<E20> (third instar larval stage) PMID:30344041
- CCT3: CCT3<512> (third instar larval stage) PMID:30539716
- Galphaq: Gαq<1> (third instar larval stage) PMID:28196412
- Lrrk: Lrrk<e03680> (third instar larval stage) PMID:27432119; Lrrk<unspecified> PMID:25288684
- futsch: futsch<K68> (larval stage) PMID:25800091; futsch<CR13> (larval stage) PMID:29487108; futsch<N94> (third instar larval stage) PMID:29259219
- Ubc6: Ubc6<Δ1> (third instar larval stage) PMID:23685073; Ubc6<EY04634> (third instar larval stage) PMID:23685073
- raw: raw<dcp-1> (third instar larval stage, conditional) PMID:31492772
- Fife: Fife<AC> (third instar larval stage) PMID:27998991; Fife<ex1027> (third instar larval stage) PMID:27998991
- Tdc2: Tdc2<RO54> (third instar larval stage) PMID:21186359
- cindr: cindr<1> PMID:31412248
- gig: gig<109> (third instar larval stage) PMID:23393158
- Prosap: Prosap<D101> (third instar larval stage) PMID:27225771
- Sh: Sh<14> PMID:16452147
- Mical: Mical<K583> PMID:17350233; Mical<I1367> PMID:17350233; Mical<I696> PMID:17350233; 4 more
- Sod1: Sod1<G85R> (larval stage) PMID:36868541; Sod1<n1> (larval stage) PMID:34027314
- stas: stas<EY04008> (larval stage) PMID:23063131
- Syngr: Syngr<1> (third instar larval stage) PMID:23238721
- CenG1A: CenG1A<Δ9> (larval stage) PMID:37470098
- PI31: PI31<KO> PMID:31327739; PI31<KO> (cell autonomous, somatic clone) PMID:31327739
- aub: aub<sting-1> (third instar larval stage) PMID:25908854

Phenotype: embryonic/larval neuromuscular junction
Any neuromuscular junction of the larva.
Identifier: FBbt:00005837
Synonyms: larval neuromuscular junction; larval NMJ
Parent terms: is a neuromuscular junction; part of larval peripheral nervous system
